Disease: hereditary spastic paraplegia 9A
Species: Homo sapiens
Database: GenCC gene-disease validity submissions
Identifier: MONDO:0011006

Genes (1):
- ALDH18A1 (aldehyde dehydrogenase 18 family member A1): moderate (semidominant, Ambry Genetics); supportive (autosomal dominant, Orphanet) PMID:26026163 PMID:26297558
